Organism: Homo sapiens
Source: Human Phenotype Ontology gene annotations

Genes with this phenotype in their diseases (1):
- CHST3 (carbohydrate sulfotransferase 3): spondyloepiphyseal dysplasia with congenital joint dislocations (OMIM:143095, 2/2)

Phenotype: Diminished sulfotransferase activity in cultured fibroblasts
Rate of proteoglycan sulfation (sulfotransferase activity) is below the lower limit of normal in cultured fibroblasts.
Identifier: HP:6000970
Parent terms: is a Abnormal enzyme activity in cultured fibroblasts
